Organism: Caenorhabditis elegans
Source: WormEnrichr library Coexpression Predicted GO Molecular Function 2018
Set type: genes predicted for the term from their co-expression with genes already linked to it

Genes (200):
exp-2 F21D12.3 unc-73 gpa-14 clip-1 glr-1 plc-1 shl-1 lgc-28 unc-2 dgk-1 ncx-5 acr-9 cal-4 lgc-39 pag-3 ida-1 tmc-1 cpna-5 aptf-1 osm-5 unc-86 cka-2 acc-4 che-3
lgc-37 egl-2 lgc-4 unc-36 snt-1 tbc-18 lgc-38 daf-7 mec-7 npr-27 glr-5 unc-58 npr-1 gpa-3 sra-7 unc-47 ubc-17 str-135 glc-3 mec-3 flp-1 pdfr-1 irk-1 srbc-66 gar-2
amt-2 kvs-3 seb-3 twk-29 unc-13 glr-8 cup-4 lgc-24 lgc-41 unc-38 kcnl-4 kvs-2 ptp-3 sta-1 lgc-26 pde-4 lgc-36 acr-2 ric-19 dop-6 gar-1 abts-1 sbt-1 nmr-1 twk-17
dop-1 jnk-1 unc-14 shw-1 lgc-58 acr-14 che-7 ceh-31 capa-1 unc-10 F43C9.2 flp-9 klp-13 unc-9 dop-2 F26E4.3 cest-19 dop-5 cmk-1 lgc-46 glr-4 tbc-16 lgc-25 lgc-57 lim-4
eat-4 twk-44 F10E7.9 sad-1 npr-26 aex-3 pde-1 kin-29 ckr-2 glc-4 gbb-2 sulp-1 unc-31 marc-5 abts-3 lev-1 lgc-30 tig-2 gpa-7 npr-16 unc-30 tyra-3 ser-7 mod-1 npr-28
amt-3 kvs-1 twk-43 ccb-1 kcnl-3 egl-21 ubc-21 ugt-56 nhr-258 tbc-8 mec-10 unc-80 ser-2 twk-47 mec-2 mgl-3 syd-1 deg-3 rab-37 unc-7 lgc-56 slo-2 unc-104 daf-37 glr-3
snt-7 mec-4 mps-1 unc-103 H10E21.5 sra-12 kcnl-1 mec-17 npr-18 rab-3 snt-4 ocr-2 cdkl-1 cat-1 acr-12 tba-5 unc-8 gbb-1 tag-180 egl-47 cpna-4 dop-3 slo-1 trp-1 unc-25
cha-1 tyra-2 snt-3 cho-1 T08G11.3 ptl-1 mec-1 unc-18 ckk-1 dhhc-11 npr-9 ncx-4 scd-2 avr-14 unc-3 mapk-15 pitp-1 Y57G11C.22 npr-3 unc-77 trk-1 twk-3 fax-1 lgc-20 shk-1

Gene list: intracellular cyclic nucleotide activated cation channel activity (GO:0005221)
